# lens outer cortex

Organism: Mus musculus
Source: Alliance of Genome Resources curated wild-type expression
Aspect: anatomical structure

Genes expressed here (2):
- Aqp3 (aquaporin 3): (TS28, western) PMID:38354944
- Piezo1 (piezo-type mechanosensitive ion channel component 1): (TS28, immunohistochemistry) PMID:42628829

Further genes annotated to more specific terms (3):
- Aqp5 (aquaporin 5)
- Piezo2 (piezo-type mechanosensitive ion channel component 2)
- Mip (major intrinsic protein of lens fiber)

Identifier: EMAPA:38272
Parent terms: part of lens cortex
Child terms with annotated genes: lens deep outer cortex (5); lens peripheral outer cortex (5)
